Organism: Homo sapiens
Source: miEAA, miRTarBase mature

microRNAs (2):
- hsa-miR-877-5p
- hsa-miR-93-5p

microRNA set: TBCC
